Organism: Caenorhabditis elegans
Source: WormEnrichr library PPI Hubs BioGRID 2018
Set type: interaction partners of the named gene

Genes (14):
- tac-1 (Transforming acid coiled-coil-containing protein 1)
- clec-112 (PAN-3 domain-containing protein)
- K04G2.10 (uncharacterized protein)
- cri-3 (Conserved regulator of innate immunity protein 3)
- btbd-10 (BTB domain-containing protein)
- brp-1 (uncharacterized protein)
- lin-53 (putative histone-binding protein lin-53)
- fbl-1 (Fibulin-1)
- atn-1 (Alpha-actinin, sarcomeric)
- C39D10.7 (Chitin-binding type-2 domain-containing protein)
- F45D11.15 (B30.2/SPRY domain-containing protein)
- F10G8.8 (PH domain-containing protein)
- far-2 (Fatty-acid and retinol-binding protein 2)
- csn-5 (COP9 signalosome complex subunit 5)

Gene set: lin-37
